# nematode pharyngeal muscle development

Organism: Caenorhabditis elegans
Source: Gene Ontology annotations
Aspect: biological process
Evidence codes: IGI genetic interaction; IMP mutant phenotype

The process whose specific outcome is the progression of the nematode pharyngeal muscle over time, from its formation to the mature structure.

Genes annotated directly (9):
- tbx-35 (T-box transcription factor tbx-35): involved in, IGI with ceh-51 PMID:19605496
- glp-1 (glp-1/Notch intracellular domain): involved in, IGI with pop-1 PMID:7585963; IMP PMID:7585963
- eff-1 (Protein kinase domain-containing protein): involved in, IMP PMID:15341747
- ceh-51 (Homeobox protein ceh-51): involved in, IGI with tbx-35 PMID:19605496; IMP PMID:19605496
- ceh-22 (Homeobox domain-containing protein;Homeobox protein ceh-22): involved in, IMP PMID:9374394
- tbx-2 (T-box protein 2): involved in, IMP PMID:16701625; IMP PMID:17005176; IMP PMID:23933492
- pha-2 (Homeobox protein HEX homolog pha-2): involved in, IMP PMID:15282157
- ubc-9 (SUMO-conjugating enzyme UBC9): involved in, IMP PMID:16701625
- pop-1 (Protein pop-1): involved in, IGI with glp-1, mex-1, par-1, pie-1 PMID:7585963; IMP PMID:7585963

Identifier: GO:0160096
Parent terms: is a muscle organ development; part of nematode pharynx development
